Set: DNAJC1
Species: Homo sapiens
Database: Enrichr library BioPlex 2017
Set type: proteins that physically interact with the named protein or belong to its complex
Resource: http://bioplex.hms.harvard.edu/

Genes (11):
CLEC12A, SCGB2A2, ENTREP1, RMND1, CLEC2D, MINDY2, VAV1, CORO1A, EVA1C, CDH5, HLA-C
